# negative regulation of G2/M transition of mitotic cell cycle

Organism: Aspergillus nidulans FGSC A4
Source: Gene Ontology annotations
Aspect: biological process
Evidence codes: IBA biological aspect of ancestor; IEA electronic annotation; IGI genetic interaction; IMP mutant phenotype

Any signaling pathway that decreases or inhibits the activity of a cell cycle cyclin-dependent protein kinase to modulate the switch from G2 phase to M phase of the mitotic cell cycle.

Genes annotated directly (3):
- ANIA_00302 (uncharacterized protein): involved in, IBA
- ANIA_01535 (tetratricopeptide repeat protein): involved in, IBA
- ANIA_05822 (tyrosine protein kinase SWE1): involved in, IGI with AspGD:ASPL0000011155, AspGD:ASPL0000012068 PMID:9009279; IMP PMID:8670863; IBA

Genes annotated directly: involved in, IEA (4):
- ANIA_01545 (protein phosphatase 2A regulatory subunit CDC55)
- ANIA_03065 (calmodulin-dependent protein kinase cmkB)
- ANIA_05494 (serine/threonine protein kinase chkA)
- cdcA (phosphoprotein phosphatase CDC14)

Further genes annotated to more specific terms (11):
- ANIA_00556 (MRX complex nuclease subunit)
- ANIA_01759 (uncharacterized protein)
- ANIA_02969 (replication factor C subunit 2)
- ANIA_03372 (protein scaA)
- ANIA_03450 (serine/threonine protein kinase CDC7)
- ANIA_04571 (uncharacterized protein)
- ANIA_06616 (protein nuvG)
- ANIA_06896 (BRCT domain protein)
- ANIA_08751 (serine/threonine-protein kinase sidB)
- ANIA_08876 (putative cell cycle checkpoint protein Rad17)
- ANIA_10307 (SH3 domain protein)

Identifier: GO:0010972
Synonyms: negative regulation of mitotic entry
Parent terms: is a regulation of G2/M transition of mitotic cell cycle; is a negative regulation of mitotic cell cycle phase transition; is a negative regulation of cell cycle G2/M phase transition
Regulates: negatively regulates G2/M transition of mitotic cell cycle
Child terms with annotated genes: mitotic G2/M transition checkpoint (12); mitotic cytokinesis checkpoint signaling (2)
